GRHL3 (grainyhead like transcription factor 3)
Homo sapiens, ChEA3 tissue library, heart

Content: genes co-expressed with the factor in samples of this tissue

Co-expressed genes (300):
PMEL, SERPINB9, SPINT1, CLDN3, GPR143, ZFP42, ANO9, CLDN7, SEMA6A, C1QL2, NKX1-2, ADGRG5, STX3, SSC4D, FOXI3, CRB3, PRSS8, KDF1, LPAR2, DPEP3, LSR, CAPG, ST14, AC104131.1, CDH1,
LMTK3, C19orf84, ZNF165, CORO2A, CCNE1, EPHA1, KIF5C, PKP3, FOXA3, CLDN6, HMGA1, FBXO2, EPHX3, DENND1C, TCEAL5, GAP43, CRYBG2, PSRC1, TMEM125, RPS6KA1, HLA-G, PCDH8, RNASEH2A, PALM3, AP1M2,
RTBDN, GNG4, MAGEB17, TUBB2B, KCNK5, CDC42BPG, RAX, TPSP2, NUDT10, PODXL, TMEM132D, C7orf57, SOX15, RAB38, BAIAP3, RASAL1, ABRACL, FBXL16, UPP1, CRMP1, CYP2S1, GRM4, HMGB3, TMPRSS2, PTPRN,
GRB7, TMEFF1, ZIC2, FKBP1B, NECAB2, SMIM24, FBL, CDCA5, KIF21B, RAB25, ANKRD33, FOXH1, MROH3P, SEPHS1, ZNF581, RTN4R, IGLON5, CPSF4, KREMEN2, MATK, GABRQ, UBBP4, PKMYT1, ESRP2, UNC5A,
CARMIL2, AEN, LLNLF-173C4.2, SLC32A1, CDC20, B3GAT1, CBLC, INAVA, GUCA1A, KRTCAP3, CD164L2, GDAP1L1, TCERG1L, RTP1, ELMO3, EPCAM, CDCA8, VRTN, MYBL2, KLC3, DRAXIN, AADACL3, KRT19, SV2A, SULT4A1,
CKMT1A, GCGR, HRK, DBNDD1, CCDC92B, PAK1, COX6B2, ELOVL6, HTR2C, TUBB, FGF4, TOP1MT, LYPD3, CPNE9, ESRP1, FAM131B, P2RX2, BARX1, KLK8, GRIK4, LLGL2, MAP7, RAD54L, SACK1H, SLC7A8,
RCC2, RESP18, L1TD1, FGFR4, SNRPA, GRIK5, AUNIP, EEF1A1, RMI2, C1orf94, PADI3, KDM2B, BCL2L12, CAMSAP3, TRIM6, ETV4, PYDC1, RCE1, DSG2, HSD17B14, EEF1A1P17, LARGE2, PRKCZ, TESMIN, KCNQ2,
CKMT1B, ARHGAP40, CCNB1, GNPDA1, RP11-44N17.1, ORC1, SNCB, HMX1, CKS2, TTLL4, CGN, SLC25A13, CALB1, SKA3, RP11-104D3.2, ENO2, NLRP2, KRT16P1, ARHGEF16, VGF, MAGEA2B, ACTG1, ASIC2, SALL3, GULP1,
MAPK8IP2, SLC4A11, HPDL, SYT5, CELSR3, SUSD3, FOXB1, RPL39L, RP11-759L5.2, PYY, GAL, ACTBP2, POU3F1, RP11-627K11.1, NUDT15, CD24, TGIF1, CENPH, RBM46, SBK1, HAND1, UTP18, PLEKHG6, CKS1B, STMN4,
GAPDHP63, PLK1, SLC2A1, PHF21B, TMPRSS11E, GAPDHP44, NKAIN1, UGT3A2, SELENOV, CHRNA9, LIN28A, FBN3, TKT, UBE2C, NRM, DEPDC1B, GAPDHP65, SALL4, EEF1A1P15, KRT16P3, TUBB8B, KIF5A, GAPDHP51, DPPA2, RP11-214N15.5,
F2RL1, RHOV, MIS18A, KIF2C, SFN, GLDC, RP11-371A22.1, ENTPD8, SEMG1, TERT, TIMELESS, SYT6, TLE1, VSTM2B, RPS23P7, RSPO4, KIFC1, RND2, POU2F3, SNRPB, CCDC120, NPM1P9, TTC9, RP11-389O22.4, TCF3,
DRD2, RPL8, SERINC5, CHTF18, PAICS, GARIN1B, CRABP1, KLK13, AF165138.7, GYG2, TEDC2, CDYL, JPT2, VWA5A, RAB17, FCHO1, RPL10L, MCM7, LHFPL4, TUBB4A, RDH8, EFNA2, INA, SINHCAF, HTR1E
